dna-(apurinic or apyrimidinic site) lyase activity
Homo sapiens, Harmonizome dataset GO Molecular Function Annotations

Catalysis of the cleavage of the C-O-P bond 3' to the apurinic or apyrimidinic site in DNA by a beta-elimination reaction, leaving a 3'-terminal unsaturated sugar and a product with a terminal 5'-phosphate. (Gene Ontology, GO_0003906)

Link: http://amigo.geneontology.org/amigo/term/GO:0003906
Set type: molecular function
Association: gene-molecular function associations from curated gene annotations
Measurement: association by literature curation

Genes (12):
- NEIL2 (nei like DNA glycosylase 2)
- NEIL1 (nei like DNA glycosylase 1)
- NEIL3 (nei like DNA glycosylase 3)
- APEX1 (apurinic/apyrimidinic endodeoxyribonuclease 1)
- NTHL1 (nth like DNA glycosylase 1)
- RPS3 (ribosomal protein S3)
- APLF (aprataxin and PNKP like factor)
- ALKBH1 (alkB homolog 1, histone H2A dioxygenase)
- OGG1 (8-oxoguanine DNA glycosylase)
- APEX2 (apurinic/apyrimidinic endodeoxyribonuclease 2)
- HMGA2 (high mobility group AT-hook 2)
- SMUG1 (single-strand-selective monofunctional uracil-DNA glycosylase 1)
